Organism: Mus musculus
Source: CellMarker 2.0
Tissue: Lung
Condition: Lung Adenocarcinoma

Marker genes (2):
- Klrb1c (killer cell lectin-like receptor subfamily B member 1C): reported as NK1.1; experiment (PMID 34108686)
- Ptprc (protein tyrosine phosphatase receptor type C): experiment (PMID 34108686)

Cell type: Natural killer cell, Lung, Lung Adenocarcinoma
Cell Ontology: CL:0000623
Papers: TIM-3 restrains anti-tumour immunity by regulating inflammasome activation. Nature 2021 (PMID 34108686)
